microRNA set: phosphatidylinositol bisphosphate phosphatase activity
Species: Homo sapiens
Database: miEAA, miRPathDB GO Molecular function mature

microRNAs (4):
- hsa-miR-103a-3p
- hsa-miR-106b-3p
- hsa-miR-15b-5p
- hsa-miR-425-5p
